Organism: Homo sapiens
Source: DISEASES (Jensen lab), knowledge channel; confidence from 1 to 5

Genes annotated directly (5):
- AQP2 (aquaporin 2): confidence 5, MedlinePlus | confidence 4, UniProtKB-KW
- AVP (arginine vasopressin): confidence 5, MedlinePlus | confidence 4, UniProtKB-KW
- AVPR2 (arginine vasopressin receptor 2): confidence 5, MedlinePlus | confidence 4, UniProtKB-KW
- PRL (prolactin): confidence 4, AmyCo
- WFS1 (wolframin ER transmembrane glycoprotein): confidence 4, UniProtKB-KW

Genes annotated directly: confidence 5, MedlinePlus (63):
AOPEP, APC, AR, ARMC5, ARNT2, BMP4, BTK, CDC73, CHD7, CYP11B2, DENND1A, ERBB4, FGF8, FGFR1, FH, FOXA2, FSHB, FSHR, FTO, GATA4, GH1, GHRHR, GLI2, GLI3, GNAS,
HESX1, HMGA2, IGSF1, INSR, KRR1, LHCGR, LHX3, LHX4, MC2R, MCM4, MEN1, MRAP, NNT, NR0B1, OTX2, PAX6, PDE11A, PNPLA6, POU1F1, PROKR2, PROP1, RAB5B, RAD50, RAX, RNPC3,
ROBO1, SERPINA6, SOX2, SOX3, SUOX, TBC1D32, TCF7L1, TGIF1, THADA, TOX3, TXNRD2, YAP1, ZSWIM6

Term: ICD10:E2
